# proximal/distal pattern formation

Organism: Macaca mulatta
Source: Gene Ontology annotations
Aspect: biological process
Evidence codes: IBA biological aspect of ancestor; IEA electronic annotation

The regionalization process in which specific areas of cell differentiation are determined along a proximal/distal axis. The proximal/distal axis is defined by a line that runs from main body (proximal end) of an organism outward (distal end).

Genes annotated directly (4):
- DLL1 (delta like canonical Notch ligand 1): involved in, IEA
- HOXB9 (homeobox B9): involved in, IBA
- HOXC9 (homeobox C9): involved in, IBA
- HOXD9 (homeobox D9): involved in, IBA

Further genes annotated to more specific terms (6):
HES5, IRX1, IRX2, IRX3, OSR1, SIX3

Identifier: GO:0009954
Parent terms: is a regionalization
Child terms with annotated genes: proximal/distal axis specification (1); proximal/distal pattern formation involved in nephron development (5)
